# Hyper-IgM syndrome due to INO80 deficiency

Organism: Homo sapiens
Source: Orphanet rare diseases and associated genes

Associated genes (1):
- INO80 (INO80 complex ATPase subunit): disease-causing germline mutation(s), PMID:25312759

Identifier: ORPHA:723146
Parent terms: is a Hyper-IgM syndrome without susceptibility to opportunistic infections
